Apolipoprotein A-II (APOA2)
Therapeutic Target Database, literature-reported target

Gene: APOA2
Synonyms: Apolipoprotein A2; ApoA-II; Apo-AII
Class: Apolipoprotein
Function: May stabilize HDL (high density lipoprotein) structure by its association with lipids, and affect the HDL metabolism.

Drugs by highest clinical status
Investigative: B-Octylglucoside (inhibitor)
